# Irido-Corneal Dysgenesis

Organism: Homo sapiens
Source: Harmonizome dataset DisGeNET Gene-Disease Associations
Set type: disease
Association: gene-disease associations curated from genetic association studies
Measurement: genetic association by data aggregation from genome-wide association and other genetic association studies

Genes (22):
- ARSD (arylsulfatase D)
- BFSP2 (beaded filament structural protein 2)
- BMP4 (bone morphogenetic protein 4)
- COL4A1 (collagen type IV alpha 1 chain)
- CPAMD8 (C3 and PZP like alpha-2-macroglobulin domain containing 8)
- CYP1B1 (cytochrome P450 family 1 subfamily B member 1)
- FGFR2 (fibroblast growth factor receptor 2)
- FOXC1 (forkhead box C1)
- FOXD3 (forkhead box D3)
- FOXE3 (forkhead box E3)
- MAF (MAF bZIP transcription factor)
- MSX2 (msh homeobox 2)
- NR2E1 (nuclear receptor subfamily 2 group E member 1)
- PAX6 (paired box 6)
- PIK3CA (phosphatidylinositol-4,5-bisphosphate 3-kinase catalytic subunit alpha)
- PIK3CB (phosphatidylinositol-4,5-bisphosphate 3-kinase catalytic subunit beta)
- PIK3CD (phosphatidylinositol-4,5-bisphosphate 3-kinase catalytic subunit delta)
- PIK3CG (phosphatidylinositol-4,5-bisphosphate 3-kinase catalytic subunit gamma)
- PITX2 (paired like homeodomain 2)
- PITX3 (paired like homeodomain 3)
- PXDN (peroxidasin)
- SMO (smoothened, frizzled class receptor)

Link: https://www.disgenet.org/browser/0/1/0/C0266525
